Organism: Homo sapiens
Source: Harmonizome dataset GO Biological Process Annotations 2025
Set type: biological process
Association: gene-biological process associations from curated gene annotations
Measurement: association by literature curation

Genes (12):
RORC CLOCK KAT5 BMAL2 NKX2-1 NLGN1 RORA FBXW11 THRAP3 BTRC CRH BMAL1

Gene set: positive regulation of circadian rhythm
Any process that activates or increases the frequency, rate or extent of a circadian rhythm behavior. (Gene Ontology, GO_0042753)
Link: http://amigo.geneontology.org/amigo/term/GO:0042753
